immune dysregulation-polyendocrinopathy-enteropathy-X-linked syndrome
Rattus norvegicus, Rat Genome Database disease ontology annotations

An autoimmune disease that is characterized by onset in infancy of refractory diarrhea, endocrinopathies, type 1 diabetes mellitus, and dermatitis that has material basis in X-linked recessive mutation in the forkhead box P3 (FOXP3) gene on chromosome Xp11.

Identifier: DOID:0090110
Synonyms: autoimmune enteropathy type 1; autoimmunity-immunodeficiency syndrome, X-linked; Diabetes Mellitus, Congenital Insulin-Dependent, with Fatal Secretory Diarrhea; Diarrhea, Polyendocrinopathy, Fatal Infection Syndrome, X-Linked; DMSD; Enteropathy, Autoimmune, with Hemolytic Anemia and Polyendocrinopathy
Parent terms: is a secretory diarrhea; is a X-linked recessive disease; is a syndrome; is a autoimmune disease; is a type 1 diabetes mellitus
Evidence codes: ISO sequence orthology; ISS sequence or structural similarity

Genes annotated directly (2):
- Dock8 (dedicator of cytokinesis 8): ISO PMID:29058101
- Foxp3 (forkhead box P3): ISO from OMIM; ISO from ClinVar PMID:11120765; ISO PMID:11137992; 2 more
